GO term: negative regulation of lysosomal protein catabolic process
Species: Macaca mulatta
Database: Gene Ontology annotations
Description: Any process that stops, prevents or reduces the frequency, rate or extent of lysosomal protein catabolic process.
Identifier: GO:1905166
Synonyms: down regulation of cellular protein breakdown in lysosome; down regulation of cellular protein catabolic process in lysosome; down regulation of cellular protein catabolism in lysosome; down regulation of cellular protein degradation in lysosome; down regulation of lysosomal protein catabolic process; down regulation of lysosomal protein catabolism
Parent terms: is a negative regulation of protein catabolic process in the vacuole; is a regulation of lysosomal protein catabolic process
Regulates: negatively regulates lysosomal protein catabolic process
Aspect: biological process
Evidence codes: IEA electronic annotation

Genes annotated directly (2):
- LAPTM4B (lysosomal protein transmembrane 4 beta): involved in, IEA
- USP8 (ubiquitin specific peptidase 8): involved in, IEA
